# sensory system disease

Organism: Rattus norvegicus
Source: Alliance of Genome Resources disease annotations
Further genes annotated only to more specific terms: 2870
Evidence codes: IDA direct assay; IEA electronic annotation; IEP expression pattern; IMP mutant phenotype

A nervous system disease which is located in a part of the nervous system responsible for processing sensory information that consists of sensory receptors, neural pathways, and parts of the brain involved in sensory perception. Commonly recognized sensory systems are those for vision, hearing, somatic sensation (touch), taste and olfaction (smell).

Associated genes (154):
- Ptger1: implicated, IMP PMID:17413918
- Erbb4: marker, IEP PMID:30989724
- Sin3a: marker, IEP PMID:17553988
- Adra2c: implicated, IMP PMID:20007733
- Pde4d: marker, IEP PMID:28138318
- F2r: implicated, IDA PMID:11877315
- Htr2a: implicated, IMP PMID:20039957; IDA PMID:20531396; IMP PMID:25584948
- Src: marker, IEP PMID:27394444
- Prkcb (protein kinase C, beta): implicated, IDA PMID:16360284
- Kmo: implicated, IMP PMID:26524415
- Tlr2: implicated, IDA PMID:24204973
- Capn2: implicated, IMP PMID:25150005
- Anxa1: marker, IEP PMID:21990306 | implicated, IMP PMID:9222544
- Slc17a8: marker, IEP PMID:22160634
- Il1rn: implicated, IDA PMID:23092240; IMP PMID:10903985 | implicated via orthology, IEA based on IL1RN (Hsa)
- P2ry12: implicated, IMP PMID:20136836
- Pla2g4a: implicated, IMP PMID:16203828
- Nefh: marker, IEP PMID:21071147
- Adra1a: marker, IEP PMID:10841349
- Kcnc4: implicated, IMP PMID:17855600
- Itga1: implicated, IMP PMID:14984413; IMP PMID:15836982
- Dusp6: marker, IEP PMID:22901764
- Cck (cholecystokinin): implicated, IDA PMID:15647484
- Tgfbr1: implicated, IMP PMID:26645248
- Il2: implicated, IMP PMID:12755376; IDA PMID:18423867 | marker, IEP PMID:22189457
- Mfn2: marker, IEP PMID:28587902
- Camk2a: implicated, IMP PMID:18042863
- Cacna1b: implicated, IDA PMID:17567797
- Prkcg (protein kinase C, gamma): marker via orthology, IEA based on PRKCG (Hsa)
- Ntrk2: marker, IEP PMID:21958434
- Il10: implicated via orthology, IEA based on IL10 (Hsa) | implicated, IDA PMID:22820166 | marker, IEP PMID:23957449
- Trpc1: implicated, IMP PMID:19439599
- Ccr5: implicated, IMP PMID:24589480 | marker, IEP PMID:18076762
- Htr7: implicated, IMP PMID:21693130; IDA PMID:21843960
- Tlr4: implicated via orthology, IEA based on TLR4 (Hsa) | implicated, IMP PMID:20714435
- Adora1: implicated, IDA PMID:20065990
- Cx3cl1: implicated, IDA PMID:19249394 | marker, IEP PMID:22647647
- Ep300: implicated, IMP PMID:25263804
- Thbd: implicated via orthology, IEA based on THBD (Hsa)
- Ephx2: implicated, IMP PMID:16962614
- Aif1: marker, IEP PMID:17284346
- Nectin1 (nectin cell adhesion molecule 1): implicated, IMP PMID:27394444
- Tnf: implicated, IMP PMID:16675114; IMP PMID:17304130; IDA PMID:17459378 | marker, IEP PMID:16675114
- Ctss: implicated, IMP PMID:22213084
- Cx3cr1: marker, IEP PMID:22647647 | implicated, IMP PMID:16324111; IMP PMID:19959384; IMP PMID:20736819
- Tbl1xr1: implicated via orthology, IEA based on ebi (Dme)
- Chrna5: implicated, IMP PMID:15652389
- C3: marker, IEP PMID:23588254
- Epha4: implicated, IMP PMID:16959251
- Bdkrb2: implicated, IMP PMID:10188975; IMP PMID:19300402
- Ptger2: implicated, IMP PMID:17413918
- Nrg1: marker, IEP PMID:22212401; IEP PMID:30989724
- Serpinf1: marker, IEP PMID:23825416
- Gfap: marker, IEP PMID:16219025
- Mir15b: implicated, IDA PMID:28012171
- Ptger3: implicated, IMP PMID:17413918
- Mir96: implicated, IDA PMID:24234845
- Crcp: marker, IEP PMID:12895509
- Trpv1: marker, IEP PMID:21958434 | implicated, IMP PMID:15615864; IMP PMID:15837818; IMP PMID:16420034; 1 more
- Ptafr: implicated, IMP PMID:16925995
- Il6: marker, IEP PMID:18988309; IEP PMID:23953943
- Ptges3: implicated, IMP PMID:16192391
- Ptger4: implicated, IMP PMID:20423341
- Ptgs1: implicated, IMP PMID:17413918
- Mir17: implicated, IMP PMID:26222740
- Men1: marker, IEP PMID:20369282
- Pnoc: implicated, IDA PMID:31932450
- Ccl2: implicated, IDA PMID:18419759; IMP PMID:22531750 | marker, IEP PMID:21712071; IEP PMID:28138318
- Becn1: marker, IEP PMID:23665054
- Il18: implicated, IMP PMID:19036970
- Ccl5: implicated, IDA PMID:18656466 | marker, IEP PMID:18076762
- Cxcl12: implicated, IDA PMID:28638088
- Bace1: implicated, IMP PMID:28012171
- Il13: implicated via orthology, IEA based on IL13 (Hsa)
- Ngf: implicated, IMP PMID:11425916; IMP PMID:18448607; IDA PMID:22839415; 2 more
- Ager: implicated, IMP PMID:25014009 | marker, IEP PMID:24077211
- Mc4r: marker, IEP PMID:20081244
- Trpa1: implicated, IMP PMID:18954467; IMP PMID:26393428
- Il33: implicated, IMP PMID:29329586
- Adk: implicated, IMP PMID:11423084; IMP PMID:9932716
- Cckbr: implicated, IMP PMID:15647484
- Ngfr: implicated, IMP PMID:23324933
- Tnfrsf1a: marker, IEP PMID:24257399 | implicated, IMP PMID:12752784; IMP PMID:21712071; IMP PMID:22652595
- Ptgs2: implicated, IMP PMID:15464832
- Grin2b: implicated, IMP PMID:24204988
- Adrb1 (adrenoceptor beta 1): implicated, IMP PMID:19283893
- Hif1a: marker, IEP PMID:18691814
- Jak3: marker, IEP PMID:21434883
- Scn10a: implicated, IMP PMID:19070548
- Itpr1: marker, IEP PMID:25972297
- Kcnq3: marker, IEP PMID:23352759
- Ntrk1 (neurotrophic receptor tyrosine kinase 1): implicated, IMP PMID:17667845; IMP PMID:20351485
- Itgb1: implicated, IMP PMID:14984413; IMP PMID:15836982
- Gja1: implicated, IMP PMID:24631560 | marker, IEP PMID:23374942
- Tbl1x (transducin (beta)-like 1 X-linked): implicated via orthology, IEA based on ebi (Dme)
- Ppp2ca: implicated, IMP PMID:26732138
- Itga5: implicated, IMP PMID:14984413; IMP PMID:15836982
- Grk2: marker, IEP PMID:25466829 | implicated, IMP PMID:26064176; IDA PMID:26935064; IMP PMID:22796071
- Nos1: marker, IEP PMID:23909597
- Ntsr1: implicated, IDA PMID:22396077
- Mmp3: implicated, IMP PMID:22056600
- Fcgr1a: implicated, IMP PMID:32510872
- Gad1: implicated via orthology, IEA based on GAD1 (Hsa) | marker, IEP PMID:27277808
- Il1r1: implicated, IMP PMID:19022353
- Atm: marker via orthology, IEA based on ATM (Hsa)
- Oprk1: implicated, IMP PMID:16924480
- Kng2: implicated, IDA PMID:20868656
- Rgs4: implicated, IMP PMID:27641322
- Dusp1: implicated, IDA PMID:22540262 | marker, IEP PMID:22901764
- Abat: implicated, IMP PMID:24890317
- Cxcr2: implicated, IMP PMID:19283893
- Cacna1i (calcium voltage-gated channel subunit alpha1 I): implicated, IMP PMID:17112407
- Akr1b1: implicated, IDA PMID:12505670
- Dlg4: implicated, IDA PMID:20531396
- Tas2r138: implicated via orthology, IEA based on TAS2R38 (Hsa)
- Tnfrsf1b: implicated, IMP PMID:22652595
- Mir381: implicated, IDA PMID:30142543
- Aqp4: marker, IEP PMID:16219025
- Enpp2: implicated, IMP PMID:20392816
- Mir500 (microRNA 500): marker, IEP PMID:27277808
- Mtor: implicated, IMP PMID:24382350
- Jak2: implicated, IMP PMID:18636982
- Adm: implicated, IDA PMID:17043245
- Gfra1: implicated, IDA PMID:16464682
- Cat: marker, IEP PMID:23952340 | implicated, IMP PMID:23658840
- Map1lc3a: marker, IEP PMID:23665054
- Npy: marker, IEP PMID:19556004
- Calca: marker, IEP PMID:21958434
- Adra2a: implicated, IMP PMID:17959985
- Esr2: implicated, IDA PMID:17056036
- Stat3: implicated, IMP PMID:24098399
- Il1b: marker, IEP PMID:28138318 | implicated, IDA PMID:15317861; IDA PMID:22265659; IDA PMID:23159984 | implicated via orthology, IEA based on IL1B (Hsa)
- Penk: implicated via orthology, IEA based on PENK (Hsa)
- Grin2a: implicated, IDA PMID:29758384
- Tph2: implicated, IMP PMID:27983993
- Pomc: implicated, IMP PMID:19934807
- Trpc6: implicated, IMP PMID:19439599
- Nlgn2: implicated, IMP PMID:23891900
- P2rx4: implicated, IMP PMID:29927790
- Cxcr4: implicated, IMP PMID:28638088; IMP PMID:30142543
- Il17a: implicated, IDA PMID:23192794; IMP PMID:23246025
- Hmgb1 (high mobility group box 1): marker, IEP PMID:24077211 | implicated, IMP PMID:30142543
- Cfl1: marker, IEP PMID:24962708
- Ccr2: implicated, IMP PMID:18076762; IMP PMID:18419759; IMP PMID:24462503 | marker, IEP PMID:22721162; IEP PMID:23511129
- Csf3: implicated via orthology, IEA based on CSF3 (Hsa)
- Itga3: implicated, IMP PMID:14984413; IMP PMID:15836982
- Pawr: implicated, IDA PMID:17179954
- Chrna7: implicated, IDA PMID:20619541
- Bdkrb1: implicated, IDA PMID:12927641
- Il6r: marker, IEP PMID:23953943
- Ano3 (anoctamin 3): implicated, IMP PMID:23872594
- Oprl1 (opioid related nociceptin receptor 1): marker, IEP PMID:12106803
- Fos: marker, IEP PMID:22160634
- Bdnf: implicated via orthology, IEA based on BDNF (Hsa) | implicated, IDA PMID:10779676; IMP PMID:11425916; IMP PMID:21499209 | marker, IEP PMID:21958434

Identifier: DOID:0050155
Synonyms: sensation disorder; Sensation Disorders; Sensory Disorder; Sensory Disorders; sensory system diseases; special senses disorder
Parent terms: is a disease; is a nervous system disease; is a Neurologic Manifestations
Child terms with annotated genes: autoimmune disease of eyes, ear, nose and throat (23); sensory organ benign neoplasm (1); sensory system cancer (39); auditory system disease (480); skin disease (1467); mouth disease (538); eye disease (1394); Vision Disorders (85); Hearing Disorders (368); Olfaction Disorders (14); Otorhinolaryngologic Diseases (824); Somatosensory Disorders (39)
